Organism: Homo sapiens
Source: Enrichr library PheWeb 2019
Set type: genes mapped to variants associated with a trait
Resource: http://pheweb.sph.umich.edu/

Genes (18):
- CD83 (CD83 molecule)
- DIAPH2 (diaphanous related formin 2)
- PPM1H (protein phosphatase, Mg2+/Mn2+ dependent 1H)
- PARP4 (poly(ADP-ribose) polymerase family member 4)
- ZMIZ1 (zinc finger MIZ-type containing 1)
- ADAMTSL1 (ADAMTS like 1)
- SDC2 (syndecan 2)
- SBK2 (SH3 domain binding kinase family member 2)
- MARCKS (myristoylated alanine rich protein kinase C substrate)
- AHR (aryl hydrocarbon receptor)
- BLID (BH3-like motif containing, cell death inducer)
- CFAP47 (cilia and flagella associated protein 47)
- SIGLEC15 (sialic acid binding Ig like lectin 15)
- BTF3L4 (basic transcription factor 3 like 4)
- NCAM1 (neural cell adhesion molecule 1)
- NXN (nucleoredoxin)
- EDIL3 (EGF like and discoidin domains 3)
- MAP1B (microtubule associated protein 1B)

Gene list: Gram positive septicemia
